Osteoclast differentiation factor (ODF)
Therapeutic Target Database, successful target

Gene: TNFSF11
Synonyms: Tumor necrosis factor ligand superfamily member 11; TRANCE; TNF-related activation-induced cytokine; Receptor activatorof nuclear factor kappa B ligand; Receptor activator of nuclear factor kappa-B ligand; RANKL; Osteoprotegerin ligand; OPGL; CD254
Class: Cytokine: tumor necrosis factor
Function: Osteoclast differentiation and activation factor. Augments the ability of dendritic cells to stimulate naive T-cell proliferation. May be an important regulator of interactions between T-cells and dendritic cells and may play a role in the regulation of the T-cell-dependent immune response. May also play an important role in enhanced bone-resorption in humoral hypercalcemia of malignancy. Induces osteoclastogenesis by activating multiple signaling pathways in osteoclast precursor cells, chief among which is induction of long lasting oscillations in the intracellular concentration of Ca (2+) resulting in the activation of NFATC1, which translocates to the nucleus and induces osteoclast-specific gene transcription to allow differentiation of osteoclasts. During osteoclast differentiation, in a TMEM64 and ATP2A2-dependent manner induces activation of CREB1 and mitochondrial ROS generation necessary for proper osteoclast generation. Cytokine that binds to TNFRSF11B/OPG and to TNFRSF11A/RANK.

Drugs by highest clinical status
Approved: Denosumab
Phase 1: CEP-37251 (inhibitor); ALX-0141 (inhibitor)
